Organism: Drosophila melanogaster
Source: Alliance of Genome Resources disease annotations
Evidence codes: IEA electronic annotation

Associated genes (1):
- G6P (Glucose-6-Phosphatase): implicated via orthology, IEA based on G6PC1 (Hsa), G6pc1 (Mmu)

Disease: glycogen storage disease Ia
A glycogen storage disease I that has material basis in homozygous or compound heterozygous mutation in the G6PC gene, which encodes glucose-6-phosphatase (G6Pase), on chromosome 17q21.
Identifier: DOID:2749
Synonyms: G6PC1-RELATED CONDITION; GLUCOSE-6-PHOSPHATASE DEFICIENCY; GLYCOGEN STORAGE DISEASE DUE TO GLUCOSE-6-PHOSPHATASE DEFICIENCY TYPE IA; glycogen storage disease type 1A; glycogen storage disease type IA; GSD1A
Parent terms: is a autosomal recessive disease; is a glycogen storage disease I
